Organism: Homo sapiens
Source: DisGeNET, curated associations
Class: Disease or Syndrome

Associated genes (22):
- ACTA2 (actin alpha 2, smooth muscle): score 0.30; CTD; 1 papers
- ATOX1 (antioxidant 1 copper chaperone): score 0.30; CTD; 1 papers
- ATP7A (ATPase copper transporting alpha): score 0.30; CTD; 1 papers
- CASP3 (caspase 3): score 0.30; CTD; 1 papers
- CAT (catalase): score 0.30; CTD; 1 papers
- CP (ceruloplasmin): score 0.30; CTD; 1 papers
- GPX1 (glutathione peroxidase 1): score 0.30; CTD; 1 papers
- HGF (hepatocyte growth factor): score 0.30; CTD; 1 papers
- IFNA2 (interferon alpha 2): score 0.30; CTD; 1 papers
- KRT7 (keratin 7): score 0.30; CTD; 1 papers
- KRT19 (keratin 19): score 0.30; CTD; 1 papers
- SMAD2 (SMAD family member 2): score 0.30; CTD; 1 papers
- MET (MET proto-oncogene, receptor tyrosine kinase): score 0.30; CTD; 1 papers
- MKI67 (marker of proliferation Ki-67): score 0.30; CTD; 1 papers
- MT1A (metallothionein 1A): score 0.30; CTD; 1 papers
- SOD1 (superoxide dismutase 1): score 0.30; CTD; 1 papers
- STAT3 (signal transducer and activator of transcription 3): score 0.30; CTD; 1 papers
- TGFB1 (transforming growth factor beta 1): score 0.30; CTD; 1 papers
- CCS (copper chaperone for superoxide dismutase): score 0.30; CTD; 1 papers
- COX17 (cytochrome c oxidase copper chaperone COX17): score 0.30; CTD; 1 papers
- GNMT (glycine N-methyltransferase): score 0.30; CTD; 1 papers
- COMMD1 (copper metabolism domain containing 1): score 0.30; CTD; 2 papers

Disease: Chronic Persistent Hepatitis
UMLS: C0149519
